negative regulation of cholesterol storage
Mus musculus, Gene Ontology annotations

Any process that decreases the rate or extent of cholesterol storage. Cholesterol storage is the accumulation and maintenance in cells or tissues of cholesterol, cholest-5-en-3 beta-ol, the principal sterol of vertebrates and the precursor of many steroids, including bile acids and steroid hormones.

Identifier: GO:0010887
Parent terms: is a regulation of cholesterol storage; is a negative regulation of lipid storage
Regulates: negatively regulates cholesterol storage
Aspect: biological process
Evidence codes: IBA biological aspect of ancestor; IEA electronic annotation; IGI genetic interaction; IMP mutant phenotype; ISO sequence orthology; ISS sequence or structural similarity

Genes annotated directly (5):
- Ces1g (carboxylesterase 1G): involved in, ISS
- Ttc39b (tetratricopeptide repeat domain 39B): involved in, IMP PMID:27383786; IBA
- Nr1h3 (nuclear receptor subfamily 1, group H, member 3): involved in, IGI with Apoe PMID:17657314; IEA; ISO
- Ppara (peroxisome proliferator activated receptor alpha): involved in, IEA; ISO
- Trem2 (triggering receptor expressed on myeloid cells 2): involved in, IMP (occurs in bone marrow macrophage) PMID:31902528

Genes annotated directly: involved in, ISO (5):
Ces1a Ces1e Ces1f Nr1h2 Pparg
